# fatty-acyl-ethyl-ester synthase activity

Organism: Rattus norvegicus
Source: Gene Ontology annotations
Aspect: molecular function
Evidence codes: EXP inferred from experiment; IEA electronic annotation; ISO sequence orthology

Catalysis of the reaction: a long-chain-acyl ethyl ester + H2O = a long-chain carboxylic acid + ethanol.

Genes annotated directly (1):
- Ces1d (carboxylesterase 1D): enables, EXP PMID:1429692; IEA; ISO

Identifier: GO:0030339
Synonyms: fatty-acyl ethyl ester synthase
Parent terms: is a carboxylic ester hydrolase activity
